Organism: Mus musculus
Source: RegNetwork

Targets (37):
Hdac11, Morf4l1, Suds3, Hdac7, Mbd3, Nacc1, Hdac8, Sox2, Cbx5, Tfcp2l1, Sap18, Mta3, Pou5f1, Nanog, Hdac1, Phf21a, Terf1, Esrrb, Hdac6, Sall4, Hr, Mta2, Ing2, Hdac4, Mbd2,
Zfp217, Rbbp7, Hdac10, Sap30, Gatad2a, Satb2, Phf12, Nsd2, Hdac2, Nr0b1, Rbbp4, Csnk2a1

Regulator: Sall1 (spalt like transcription factor 1)
